Organism: Homo sapiens
Source: Probes & Drugs

Targets (6):
- KMT2A (lysine methyltransferase 2A): biochemical pActivity 4.75
- LEF: biochemical pActivity 5.3
- MAPT (microtubule associated protein tau): biochemical pActivity 5.05
- MEN1 (menin 1): biochemical pActivity 4.75
- SMN1 (survival of motor neuron 1, telomeric): biochemical pActivity 4.65
- TSHR (thyroid stimulating hormone receptor): biochemical pActivity 4.6

Compound: PD233657
